Organism: Schizosaccharomyces pombe
Source: Gene Ontology annotations
Aspect: molecular function
Evidence codes: IBA biological aspect of ancestor

Genes annotated directly (3):
- SPOM_SPBC14C8.15 (triglyceride lipase-cholesterol esterase): enables, IBA
- SPOM_SPBC16A3.12C (triglyceride lipase-cholesterol esterase): enables, IBA
- SPOM_SPCC1672.09 (triglyceride lipase-cholesterol esterase): enables, IBA

GO term: sterol ester esterase activity
Catalysis of the reaction: a sterol ester + H2O = a fatty acid + a sterol + H+.
Identifier: GO:0004771
Synonyms: sterol esterase activity
Parent terms: is a lipase activity; is a carboxylic ester hydrolase activity
